# PMC1237009 F1

Organism: Homo sapiens
Source: Enrichr library PFOCR Pathways 2023
Set type: genes read from a pathway figure of a published paper
Resource: https://pfocr.wikipathways.org/

Genes (9):
ABCA1, ABCG5, ABCG8, ACAT2, ACAT3, APOA1, ARF1, NPC1L1, TG

Study: PMC1237009
